Organism: Homo sapiens
Source: DISEASES (Jensen lab), knowledge channel; confidence from 1 to 5

Genes annotated directly (2):
- KRT1 (keratin 1): confidence 5, MedlinePlus
- KRT10 (keratin 10): confidence 5, MedlinePlus

Term: epidermolytic hyperkeratosis
An ichthyosis that is characterized by generalized erythema, skin blisters and skin fragility, manifested at birth.
Identifier: DOID:4603
Synonyms: BCIE; BIE; bullous congenital ichthyosiform erythroderma; bullous erythroderma ichthyosiforme; bullous erythroderma ichthyosiformis congenita of Brocq; bullous ichthyosiform erythroderma
Parent terms: is a ichthyosis; is a Genetic Skin Diseases
